CD4+ cytotoxic T2 cell, Peripheral blood
Homo sapiens, CellMarker 2.0

Cell Ontology: CL:0000918
Papers: Dissecting the Landscape of Activated CMV-Stimulated CD4+ T Cells in Humans by Linking Single-Cell RNA-Seq With T-Cell Receptor Sequencing. Frontiers in immunology 2021 (PMID 34950144)
Tissue: Peripheral blood
Condition: normal

Marker genes (7):
- CD3E (CD3 epsilon subunit of T-cell receptor complex): experiment (PMID 34950144)
- CD4 (CD4 molecule): experiment (PMID 34950144)
- GZMB (granzyme B): experiment (PMID 34950144)
- CD27 (CD27 molecule): experiment (PMID 34950144)
- CD28 (CD28 molecule): experiment (PMID 34950144)
- NKG7 (natural killer cell granule protein 7): experiment (PMID 34950144)
- CCL5 (C-C motif chemokine ligand 5): experiment (PMID 34950144)
